Organism: Homo sapiens
Source: HumanCyc, ConsensusPathDB

Genes (2):
ALDH3A2, PECR

Pathway: phytol degradation
